Phenotype: absent melanophore
Species: Xenopus laevis
Database: Xenbase phenotype annotations
Description: Absence of melanophore.
Identifier: XPO:0103300
Synonyms: missing melanophore

Genes whose perturbation gives this phenotype (2):
- edn3.L (endothelin-3 L homeolog): morpholino injection PMID:21538684
- edn3.S (endothelin-3 S homeolog): morpholino injection PMID:21538684
